Set: GAMG
Species: Homo sapiens
Database: Harmonizome dataset DepMap CRISPR Gene Dependency
Description: cell line derived from Glioblastoma Tumour (Cell Model Passports, SIDM01055)
Link: https://depmap.org/portal/cell_line/ACH-000098
Set type: cell line
Association: gene-cell line associations by sensitivity of cell line to gene knockdown
Measurement: relative cell proliferation

Genes (263):
DOCK10, AGPAT4, GPC1, KIAA0232, PIK3R1, RNF111, GZF1, TRIP10, ARHGEF12, OSTM1, FOXC2, NDST1, EVA1A, OR5H14, DIPK2A, TAS2R31, MORC4, GLCE, SREBF2, SQSTM1, ISL2, MMUT, SEPTIN9, CDC20B, IL1R1,
FAM20B, ATG10, HS2ST1, NAIF1, LBX1, PGAP2, GMEB1, MAP3K4, ZBTB41, BTBD2, RMND5B, ATRN, GATA5, MET, TSPAN4, CSNK2A1, CXXC5, ABCG2, PPP1R15A, ARL1, JAG1, SACS, CCL2, BTBD1, RABL3,
LCE3E, F2R, ZIC3, TMEM165, EXT2, TSPAN3, OR51T1, GALNT14, PRR23B, LIPE, SPRING1, EXTL3, FGFR1, TRIM67, CMYA5, GDPD3, TNS3, LPAR1, MBNL2, SP3, PKD2, KRT40, IFNAR1, MPST, ITGB3,
FBXO42, SRRM4, B4GALT7, AKAP13, ZBTB10, HOXB1, KCNE5, RSU1, BRPF3, SLC12A3, GAB1, ST6GAL2, TRIO, CHD1, MGRN1, PEAK1, HPDL, CADM3, GARRE1, MSANTD1, TMEM63B, PIM1, B3GAT3, STK11, OSR2,
CNGB1, LRRC39, GAL3ST1, PPP1R21, ZBTB46, TRIM43, SLC8A1, AHDC1, MMD, OR52J3, DNALI1, EXT1, HCRTR2, AGTR2, ZNF219, LANCL3, HSPB1, MCOLN1, CPD, ZAR1L, ATG3, FYCO1, BPNT2, DOT1L, SCN9A,
POC1B, SLA, ZSWIM3, OR13J1, EEF2K, ZNF555, CCHCR1, SCYL2, FRS2, HECTD2, SLC35B2, TUBB4A, NRTN, CHRM2, GOLM1, APBA1, ZXDA, FNDC3B, BDKRB2, TIMP2, CLCN7, FOXG1, SOX15, H3C12, KCNG2,
MTAP, PIGK, ANGPTL8, USF2, GABARAP, THBS4, VAT1L, FGR, PTCHD4, COP1, WNT8B, SGCG, YPEL3, NFE2L2, SETD6, CREBZF, CSMD1, PAXIP1, PTPRF, CLEC18B, C15orf61, SPAG17, TRIM3, IL1RAP, RHOG,
RABL2A, TNRC18, KDM4A, ACACA, NR1H3, RAI14, MYO1E, BCAR1, CTSS, RELN, MGAT1, RAB5C, POTEF, CTRL, TRAPPC13, C1QTNF7, XCL2, SLITRK5, ID4, OR11L1, PIGO, CBX1, GLB1L2, TOMM34, MITD1,
CHD2, EZH1, DOK5, COG2, CTSW, ELAPOR1, TENT4A, LEMD2, PAQR8, PDZD7, TSTD2, CYB5B, AKR7A3, TAF3, OR10T2, CCDC51, GAPVD1, SPSB4, TMEM220, CASKIN2, CCDC6, FASN, CHSY1, IFI27L2, NDRG1,
LAMC3, LMNA, RXRA, ZNF44, CRK, TMEM132E, PDS5B, BBS2, CEP162, PPP1R16B, DPH2, TTBK1, MAP3K19, MPP2, NPAS3, CLSTN2, CLEC14A, CD38, MARK4, RGMB, COG7, OR2S2, PCIF1, RAPGEF6, PRICKLE2,
CXCL2, PIGV, OR8B2, ALKBH7, KRT81, PYROXD2, GOLGA7B, MGAT5, FUT8, ARPC2, CEP85L, GOLT1B, FGD1
